Cellular responses to stress
Homo sapiens, miEAA, miRPathDB Reactome mature

microRNAs (181):
hsa-let-7a-5p, hsa-let-7b-5p, hsa-let-7c-5p, hsa-let-7e-5p, hsa-miR-1-5p, hsa-miR-100-5p, hsa-miR-101-3p, hsa-miR-106a-5p, hsa-miR-106b-5p, hsa-miR-1180-3p, hsa-miR-1257, hsa-miR-125a-5p, hsa-miR-125b-1-3p, hsa-miR-125b-5p, hsa-miR-126-3p, hsa-miR-1276, hsa-miR-1293, hsa-miR-1296-3p, hsa-miR-1298-5p, hsa-miR-1306-3p, hsa-miR-130b-3p, hsa-miR-133a-5p, hsa-miR-133b, hsa-miR-138-5p, hsa-miR-141-3p,
hsa-miR-144-5p, hsa-miR-145-5p, hsa-miR-146a-3p, hsa-miR-148a-3p, hsa-miR-149-5p, hsa-miR-152-3p, hsa-miR-155-5p, hsa-miR-15a-5p, hsa-miR-15b-5p, hsa-miR-16-5p, hsa-miR-17-3p, hsa-miR-17-5p, hsa-miR-181a-5p, hsa-miR-181b-5p, hsa-miR-182-5p, hsa-miR-185-5p, hsa-miR-186-5p, hsa-miR-18a-3p, hsa-miR-193b-3p, hsa-miR-194-5p, hsa-miR-195-5p, hsa-miR-196a-5p, hsa-miR-196b-5p, hsa-miR-199a-5p, hsa-miR-200a-3p,
hsa-miR-200b-3p, hsa-miR-200c-3p, hsa-miR-200c-5p, hsa-miR-203a-3p, hsa-miR-203a-5p, hsa-miR-205-5p, hsa-miR-208a-3p, hsa-miR-208b-3p, hsa-miR-20a-5p, hsa-miR-20b-5p, hsa-miR-212-3p, hsa-miR-214-3p, hsa-miR-218-5p, hsa-miR-22-3p, hsa-miR-221-3p, hsa-miR-222-3p, hsa-miR-223-3p, hsa-miR-23b-3p, hsa-miR-24-3p, hsa-miR-26a-5p, hsa-miR-296-3p, hsa-miR-299-5p, hsa-miR-29a-3p, hsa-miR-29b-3p, hsa-miR-29c-3p,
hsa-miR-301a-3p, hsa-miR-301b-3p, hsa-miR-30a-3p, hsa-miR-30a-5p, hsa-miR-30c-5p, hsa-miR-30e-5p, hsa-miR-31-5p, hsa-miR-3148, hsa-miR-3152-3p, hsa-miR-3161, hsa-miR-320c, hsa-miR-324-5p, hsa-miR-325, hsa-miR-328-3p, hsa-miR-330-3p, hsa-miR-331-3p, hsa-miR-33a-3p, hsa-miR-34a-5p, hsa-miR-34c-5p, hsa-miR-361-5p, hsa-miR-363-5p, hsa-miR-3666, hsa-miR-3668, hsa-miR-369-3p, hsa-miR-374b-5p,
hsa-miR-378a-3p, hsa-miR-3935, hsa-miR-3940-5p, hsa-miR-421, hsa-miR-423-3p, hsa-miR-424-5p, hsa-miR-4260, hsa-miR-4272, hsa-miR-429, hsa-miR-4295, hsa-miR-4312, hsa-miR-4483, hsa-miR-449a, hsa-miR-449b-5p, hsa-miR-4507, hsa-miR-450a-2-3p, hsa-miR-451a, hsa-miR-454-3p, hsa-miR-4643, hsa-miR-4724-5p, hsa-miR-4766-5p, hsa-miR-484, hsa-miR-487b-3p, hsa-miR-494-3p, hsa-miR-497-5p,
hsa-miR-499a-5p, hsa-miR-5003-5p, hsa-miR-5004-3p, hsa-miR-503-5p, hsa-miR-505-5p, hsa-miR-5191, hsa-miR-519d-3p, hsa-miR-543, hsa-miR-550a-3p, hsa-miR-5572, hsa-miR-5581-3p, hsa-miR-5591-5p, hsa-miR-5692b, hsa-miR-5692c, hsa-miR-5693, hsa-miR-572, hsa-miR-6090, hsa-miR-615-3p, hsa-miR-629-5p, hsa-miR-638, hsa-miR-6508-5p, hsa-miR-651-3p, hsa-miR-652-3p, hsa-miR-653-5p, hsa-miR-668-3p,
hsa-miR-671-5p, hsa-miR-6716-5p, hsa-miR-6726-5p, hsa-miR-6745, hsa-miR-6748-5p, hsa-miR-675-5p, hsa-miR-6756-5p, hsa-miR-6757-3p, hsa-miR-6760-5p, hsa-miR-6766-5p, hsa-miR-6802-5p, hsa-miR-6816-3p, hsa-miR-6822-3p, hsa-miR-6827-5p, hsa-miR-6838-5p, hsa-miR-6839-3p, hsa-miR-6859-3p, hsa-miR-6865-3p, hsa-miR-6872-3p, hsa-miR-744-5p, hsa-miR-760, hsa-miR-8057, hsa-miR-8067, hsa-miR-8080, hsa-miR-877-5p,
hsa-miR-9-3p, hsa-miR-920, hsa-miR-92a-3p, hsa-miR-93-5p, hsa-miR-98-5p, hsa-miR-99a-5p
